Compound: ACETOCHLOR
Species: Homo sapiens
Database: Probes & Drugs

Targets (4):
- ALDH1A1 (aldehyde dehydrogenase 1 family member A1): biochemical pActivity 4.5
- CYP3A4 (cytochrome P450 family 3 subfamily A member 4): biochemical pActivity 4.8
- TGR: biochemical pActivity 4.35
- TP53 (tumor protein p53): biochemical pActivity 4.5
